cytosolic calcium ion transport
Homo sapiens, Harmonizome dataset GO Biological Process Annotations

The directed movement of calcium ions (Ca2+) into, out of or within the cytosol. (Gene Ontology, GO_0060401)

Link: http://amigo.geneontology.org/amigo/term/GO:0060401
Set type: biological process
Association: gene-biological process associations from curated gene annotations
Measurement: association by literature curation

Genes (45):
ADRA1A ATP2B4 CACNA1C CCL19 CCL21 CCL3 CCN2 CCR5 CCR7 CHERP DDIT3 DRD2 ERO1A F2R FGF2 FKBP1A FKBP1B HTR2A HTR2B HTR2C IBTK ITPR1 ITPR3 JPH1 JPH2
JPH3 JPH4 LCK MCOLN1 NOL3 P2RX7 PKD2 PLCG2 PRKCE PTPRC RYR1 RYR2 SLC8A1 SLC8A3 TPCN2 TRDN TRPM1 TRPV5 XCL1 XCR1
